Pathway: BIOCARTA_LYMPHOCYTE_PATHWAY
Species: Homo sapiens
Database: MSigDB C2, Enrichment Map gene sets

Genes (6):
- PECAM1 (platelet and endothelial cell adhesion molecule 1)
- ITGA4 (integrin subunit alpha 4)
- CD44 (CD44 molecule (IN blood group))
- ITGB1 (integrin subunit beta 1)
- SELL (selectin L)
- SELE (selectin E)
